Therapeutic Target Database, literature-reported target

Drugs by highest clinical status
Investigative: Pyrazofurin (inhibitor); 5-fluoro-6-azido-UMP (inhibitor); 5-fluoro-6-amino-UMP (inhibitor); 5-fluoro-6-iodo-UMP (inhibitor); 5-Fluoro-6-ethyluridine-5'-O-monophosphate (inhibitor); Alpha-Phosphoribosylpyrophosphoric Acid (inhibitor); 6-Hydroxyuridine-5'-Phosphate (inhibitor)

Function: Catalyses the formation of uridine monophosphate (UMP), an energy-carrying molecule in many important biosynthetic pathways.
Class: Pentosyltransferase
Synonyms: Uridine 5'-monophosphate synthase; UMP synthase
Gene: UMPS
Target: Orotidine 5'-monophosphate decarboxylase (UMPS)
